# fused right lung lobes

Organism: Mus musculus
Source: Mouse Genome Informatics, Mammalian Phenotype annotations of single-gene genotypes

complete or partial fusion of the right lung lobes, indicative of defective lobar septation during embryonic lung development

Genes whose perturbation gives this phenotype (7):
- Mks1 (MKS transition zone complex subunit 1): Mks1<krc>/Mks1<krc> PMID:19776033
- Foxf1 (forkhead box F1): Foxf1<tm1Rhc>/Foxf1<+> PMID:11943666; Foxf1<em1Vvk>/Foxf1<+> PMID:31199666
- Itga8 (integrin alpha 8): Itga8<tm1Lfr>/Itga8<tm1Lfr> PMID:19769957
- Unk (unkempt family zinc finger): Unk<tm1a(KOMP)Wtsi>/Unk<tm1a(KOMP)Wtsi>
- Fras1 (Fraser extracellular matrix complex subunit 1): Fras1<tm1Chpk>/Fras1<tm1Chpk> PMID:15623520
- Chtop (chromatin target of PRMT1): Chtop<tm1a(EUCOMM)Wtsi>/Chtop<tm1a(EUCOMM)Wtsi>
- Frem1 (Fras1 related extracellular matrix protein 1): Frem1<crf11>/Frem1<crf11> PMID:23536828; Frem1<eyes2>/Frem1<eyes2> PMID:23536828

Identifier: MP:0010977
Synonyms: fusion of right lung lobes; right lung lobes fusion
Parent terms: is a abnormal right lung morphology; is a abnormal lung lobe morphology
